Organism: Homo sapiens
Source: Harmonizome dataset Pathway Commons Protein-Protein Interactions
Set type: interacting protein
Association: protein-protein associations from low-throughput or high-throughput protein-protein interaction data
Measurement: association by data aggregation

Genes (14):
COPB1, PRKACA, PRKACB, PRKACG, PRKAR2A, PRKAR2B, PRKX, SFN, YWHAB, YWHAE, YWHAG, YWHAH, YWHAQ, YWHAZ

Gene set: KCNK9
potassium channel, two pore domain subfamily K, member 9. This gene encodes a protein that contains multiple transmembrane regions and two pore-forming P domains and functions as a pH-dependent potassium channel. Amplification and overexpression of this gene have been observed in several types of human carcinomas. This gene is imprinted in the brain, with preferential expression from the maternal allele. A mutation in this gene was associated with Birk-Barel mental retardation dysmorphism syndrome. Alternative splicing results in multiple transcript variants. [provided by RefSeq, Sep 2013] (NCBI Entrez Gene Database, 51305)
Link: http://www.ncbi.nlm.nih.gov/gene/51305
